Organism: Mus musculus
Source: miEAA, GO Annotations indirect mature

microRNAs (4):
mmu-miR-743a-3p, mmu-miR-488-3p, mmu-miR-124-3p, mmu-miR-743b-3p

microRNA set: protein oxidation (GO:0018158)
